Organism: Homo sapiens
Source: Probes & Drugs

Targets (22):
- FFP: biochemical pActivity 4.3
- HSP90AA1 (heat shock protein 90 alpha family class A member 1): biochemical pActivity 4.06
- HSP90AB1 (heat shock protein 90 alpha family class B member 1): biochemical pActivity 4.06
- HSP90B1 (heat shock protein 90 beta family member 1): biochemical pActivity 4.81
- HSPA5 (heat shock protein family A (Hsp70) member 5): biochemical pActivity 5.54
- HSPA8 (heat shock protein family A (Hsp70) member 8): biochemical pActivity 6.52
- IMPA1 (inositol monophosphatase 1): biochemical pActivity 4.55
- KIFC1 (kinesin family member C1): biochemical pActivity 6.4
- MAP3K7 (mitogen-activated protein kinase kinase kinase 7): cellular pActivity 4.8
- NT5E (5'-nucleotidase ecto): biochemical pActivity 7.05; cellular pActivity 8.42
- P2RX1 (purinergic receptor P2X 1): biochemical pActivity 5.0
- P2RX4 (purinergic receptor P2X 4): cellular pActivity 4.55
- P2RX5 (purinergic receptor P2X 5): biochemical pActivity 4.75
- P2RX6 (purinergic receptor P2X 6): biochemical pActivity 4.96
- P2RY1 (purinergic receptor P2Y1): agonist; biochemical pActivity 6.7; cellular pActivity 7.74
- P2RY11 (purinergic receptor P2Y11): agonist; cellular pActivity 5.77
- P2RY12 (purinergic receptor P2Y12): agonist; biochemical pActivity 5.9
- P2RY13 (purinergic receptor P2Y13): agonist; biochemical pActivity 6.5
- P2RY6 (pyrimidinergic receptor P2Y6): agonist, partial agonist; biochemical pActivity 4.5; cellular pActivity 4.19
- TRAP1 (TNF receptor associated protein 1): biochemical pActivity 4.25
- TRPM4 (transient receptor potential cation channel subfamily M member 4): inhibitor, antagonist; biochemical pActivity 5.7
- WALK: biochemical pActivity 5.14

Compound: Adenosine disphosphate
